Gene set: positive regulation of production of molecular mediator of immune response
Species: Homo sapiens
Database: Harmonizome dataset GO Biological Process Annotations
Description: Any process that activates or increases the frequency, rate, or extent of the production of molecular mediator of immune response. (Gene Ontology, GO_0002702)
Link: http://amigo.geneontology.org/amigo/term/GO:0002702
Set type: biological process
Association: gene-biological process associations from curated gene annotations
Measurement: association by literature curation

Genes (55):
TGFB1, IL6, NSD2, TNFRSF14, EXOSC3, STAT6, SEMA7A, WNT5A, MAP3K7, XBP1, IL13RA1, CLCF1, HLA-E, TBX21, TNFSF4, NOD2, IL21, IL4, SPON2, MIF, TNFSF13, TLR4, CD37, TNFRSF4, PAXIP1,
BCL10, CD74, TRAF6, SASH3, XCL1, IL2, CD36, FFAR2, CD40, VAMP3, CD28, FCER1G, STX4, TLR2, GPRC5B, IL5, RBP4, HPX, FZD5, F2RL1, RSAD2, IL13, MALT1, TRAF2, TEK,
MZB1, FFAR3, IL33, PRKCZ, IFNG
